Organism: Bos taurus
Source: Gene Ontology annotations
Aspect: biological process
Evidence codes: ISS sequence or structural similarity

Genes annotated directly (1):
- ZP3 (zona pellucida glycoprotein 3): involved in, ISS

GO term: positive regulation of antral ovarian follicle growth
Any process that activates or increases the frequency, rate or extent of antral ovarian follicle growth.
Identifier: GO:2000388
Parent terms: is a positive regulation of developmental growth; is a positive regulation of reproductive process; is a regulation of antral ovarian follicle growth
Regulates: positively regulates antral ovarian follicle growth
